# Influenza A virus (A/Hong Kong/1073/99(H9N2)) polymerase Pb2 (gene: pb2)

Organism: Homo sapiens
Source: Enrichr library Virus-Host PPI P-HIPSTer 2020
Set type: human proteins that interact, or are predicted to interact, with a virus or viral protein
Resource: http://phipster.org/

Genes (10):
BRCA1, CDK2, CSNK2A1, GRB2, GSK3B, ITGA4, YWHAB, YWHAG, YWHAQ, YWHAZ
